leg disc pattern formation (GO:0035223)
Drosophila melanogaster, FlyEnrichr library GO Biological Process 2018

Set type: genes annotated to a Gene Ontology biological process

Genes (19):
ap, arr, B-H1, B-H2, dac, disco, Dll, dpp, Egfr, H15, hth, jing, lgs, Lim1, mid, rho, ru, tsh, vn
